Set: 15785748-Table2
Species: Homo sapiens
Database: Harmonizome dataset GeneSigDB Published Gene Signatures
Study: PMID:15785748
Link: http://genesigdb.org/genesigdb/signaturedetail.jsp?signatureId=15785748-Table2
Set type: PubMedID
Association: gene-PubMedID associations by PubMedID of publication reporting gene signature
Measurement: association by data aggregation

Genes (125):
- B3GNT3 (UDP-GlcNAc:betaGal beta-1,3-N-acetylglucosaminyltransferase 3)
- CLDN3 (claudin 3)
- MICB (MHC class I polypeptide-related sequence B)
- STAT1 (signal transducer and activator of transcription 1)
- ITGB8 (integrin subunit beta 8)
- FLG (filaggrin)
- LAMB3 (laminin subunit beta 3)
- PI3 (peptidase inhibitor 3)
- GALE (UDP-galactose-4-epimerase)
- CCNB2 (cyclin B2)
- F2RL1 (F2R like trypsin receptor 1)
- KLK10 (kallikrein related peptidase 10)
- FOXM1 (forkhead box M1)
- TFAP2A (transcription factor AP-2 alpha)
- SPINT2 (serine peptidase inhibitor, Kunitz type 2)
- ITPR3 (inositol 1,4,5-trisphosphate receptor type 3)
- TGFA (transforming growth factor alpha)
- TNNI3 (troponin I3, cardiac type)
- CIT (citron rho-interacting serine/threonine kinase)
- L1CAM (L1 cell adhesion molecule)
- PPFIA1 (PPFI scaffold protein A1)
- WWC1 (WW and C2 domain containing 1)
- IRAK1 (interleukin 1 receptor associated kinase 1)
- GAL (galanin and GMAP prepropeptide)
- CDC6 (cell division cycle 6)
- ANXA3 (annexin A3)
- CLDN4 (claudin 4)
- TRIM16L (tripartite motif containing 16 like (pseudogene))
- EPHB2 (EPH receptor B2)
- CXCL8 (C-X-C motif chemokine ligand 8)
- SEL1L3 (SEL1L family member 3)
- FEN1 (flap structure-specific endonuclease 1)
- NFE2L3 (NFE2 like bZIP transcription factor 3)
- CST6 (cystatin E/M)
- PRSS8 (serine protease 8)
- GRB7 (growth factor receptor bound protein 7)
- LAMP3 (lysosome associated membrane protein 3)
- PDXK (pyridoxal kinase)
- PMAIP1 (phorbol-12-myristate-13-acetate-induced protein 1)
- EPHA1 (EPH receptor A1)
- SLC16A3 (solute carrier family 16 member 3)
- THEMIS2 (thymocyte selection associated family member 2)
- KRT7 (keratin 7)
- TNNT1 (troponin T1, slow skeletal type)
- ITGA3 (integrin subunit alpha 3)
- EXO1 (exonuclease 1)
- PLLP (plasmolipin)
- EFNA1 (ephrin A1)
- BUB1B (BUB1 mitotic checkpoint serine/threonine kinase B)
- ESPL1 (extra spindle pole bodies like 1, separase)
- VGLL1 (vestigial like family member 1)
- ERBB3 (erb-b2 receptor tyrosine kinase 3)
- CENPA (centromere protein A)
- KRT34 (keratin 34)
- CDA (cytidine deaminase)
- FOXD1 (forkhead box D1)
- MAPK13 (mitogen-activated protein kinase 13)
- CDKN2A (cyclin dependent kinase inhibitor 2A)
- EEF1A2 (eukaryotic translation elongation factor 1 alpha 2)
- HMGA1 (high mobility group AT-hook 1)
- KIF11 (kinesin family member 11)
- TNFAIP2 (TNF alpha induced protein 2)
- AURKA (aurora kinase A)
- PLAUR (plasminogen activator, urokinase receptor)
- SPOCK2 (SPARC (osteonectin), cwcv and kazal like domains proteoglycan 2)
- KLK6 (kallikrein related peptidase 6)
- GALNT3 (polypeptide N-acetylgalactosaminyltransferase 3)
- PTTG1 (PTTG1 regulator of sister chromatid separation, securin)
- TUBA4A (tubulin alpha 4a)
- GPRC5A (G protein-coupled receptor class C group 5 member A)
- CCNB1 (cyclin B1)
- CLDN7 (claudin 7)
- TRIP13 (thyroid hormone receptor interactor 13)
- PLK1 (polo like kinase 1)
- PDZK1IP1 (PDZK1 interacting protein 1)
- LAMC2 (laminin subunit gamma 2)
- UBE2C (ubiquitin conjugating enzyme E2 C)
- ANXA2 (annexin A2)
- WNT7A (Wnt family member 7A)
- KIFC1 (kinesin family member C1)
- LAD1 (ladinin 1)
- CDC20 (cell division cycle 20)
- DKK1 (dickkopf Wnt signaling pathway inhibitor 1)
- ISG15 (ISG15 ubiquitin like modifier)
- ERBB2 (erb-b2 receptor tyrosine kinase 2)
- TTK (TTK protein kinase)
- CRABP1 (cellular retinoic acid binding protein 1)
- CFB (complement factor B)
- MYBL2 (MYB proto-oncogene like 2)
- KRT18 (keratin 18)
- TNIP1 (TNFAIP3 interacting protein 1)
- TOP2A (DNA topoisomerase II alpha)
- SAA1 (serum amyloid A1)
- WFDC2 (WAP four-disulfide core domain 2)
- MAL (mal, T cell differentiation protein (MAL blood group))
- INA (internexin neuronal intermediate filament protein alpha)
- CBS (cystathionine beta-synthase)
- IL18 (interleukin 18)
- NMU (neuromedin U)
- SPC25 (SPC25 component of NDC80 kinetochore complex)
- BOLA2 (bolA family member 2)
- SLPI (secretory leukocyte peptidase inhibitor)
- H1-2 (H1.2 linker histone, cluster member)
- ETV4 (ETS variant transcription factor 4)
- IL6 (interleukin 6)
- KIF2C (kinesin family member 2C)
- LCN2 (lipocalin 2)
- BUB1 (BUB1 mitotic checkpoint serine/threonine kinase)
- TK1 (thymidine kinase 1)
- HMMR (hyaluronan mediated motility receptor)
- CCNE1 (cyclin E1)
- TPX2 (TPX2 microtubule nucleation factor)
- UCHL1 (ubiquitin C-terminal hydrolase L1)
- CCNA2 (cyclin A2)
- BIK (BCL2 interacting killer)
- CKS1B (CDC28 protein kinase regulatory subunit 1B)
- IGF2BP3 (insulin like growth factor 2 mRNA binding protein 3)
- SCNN1A (sodium channel epithelial 1 subunit alpha)
- SERPINB8 (serpin family B member 8)
- KPNA2 (karyopherin subunit alpha 2)
- KRT81 (keratin 81)
- SLC7A5 (solute carrier family 7 member 5)
- VAMP8 (vesicle associated membrane protein 8)
- CA2 (carbonic anhydrase 2)
- CXCL1 (C-X-C motif chemokine ligand 1)
